Organism: Homo sapiens
Source: DisGeNET, curated associations
Class: Disease or Syndrome

Associated genes (5):
- MYO7A (myosin VIIA): score 0.50; CLINGEN; 9 papers
- USH1C (USH1 protein network component harmonin): score 0.30; CLINGEN; 4 papers
- CDH23 (cadherin related 23): score 0.30; CLINGEN; 6 papers
- PCDH15 (protocadherin related 15): score 0.30; CLINGEN; 7 papers
- USH1G (USH1 protein network component sans): score 0.30; CLINGEN; 9 papers

Disease: USHER SYNDROME, TYPE I, FRENCH VARIETY, FORMERLY
UMLS: C1848640
